Tendon Injuries
Homo sapiens, Rat Genome Database disease ontology annotations

Injuries to the fibrous cords of connective tissue which attach muscles to bones or other structures.

Identifier: DOID:9008331
Synonyms: Tendon Injury
Parent terms: is a Wounds and Injuries
Child terms with annotated genes: Rotator Cuff Injuries (2); tendinitis (7)
Evidence codes: IDA direct assay; ISO sequence orthology

Genes annotated directly (11):
- EGR1 (early growth response 1): treatment, ISO PMID:23519232
- FOSB (FosB proto-oncogene, AP-1 transcription factor subunit): treatment, ISO PMID:23519232
- MMP3 (matrix metallopeptidase 3): ISO PMID:23042903
- FOS (Fos proto-oncogene, AP-1 transcription factor subunit): treatment, ISO PMID:23519232
- GDF5 (growth differentiation factor 5): treatment, IDA PMID:17507245; ISO PMID:16419971
- EGR2 (early growth response 2): treatment, ISO PMID:23519232
- LRRC32 (leucine rich repeat containing 32): treatment, ISO PMID:35934780
- RGS1 (regulator of G protein signaling 1): treatment, ISO PMID:23519232
- COL1A1 (collagen type I alpha 1 chain): treatment, ISO PMID:20479531
- ACAN (aggrecan): ISO PMID:19955224
- POSTN (periostin): ISO PMID:23149902

Further genes annotated to more specific terms (8):
- CCN2 (cellular communication network factor 2)
- FMOD (fibromodulin)
- HNF1B (HNF1 homeobox B)
- LRP5 (LDL receptor related protein 5)
- MFN2 (mitofusin 2)
- MMP1 (matrix metallopeptidase 1)
- NGF (nerve growth factor)
- TREM1 (triggering receptor expressed on myeloid cells 1)
